# Kidney-L3-Connecting Tubule Principal

Organism: Homo sapiens
Source: Enrichr library Azimuth 2023
Set type: marker genes of a cell type
Resource: https://azimuth.hubmapconsortium.org/

Genes (9):
PDE4D, TEX41, ABTB2, BMPR1B, AGBL4, HSD11B2, RALYL, PIK3C2G, CADPS2
